microRNA set: NONHSAG034910
Species: Homo sapiens
Database: miEAA, NPInter mature

microRNAs (11):
hsa-miR-1251-5p, hsa-miR-136-3p, hsa-miR-192-3p, hsa-miR-193b-3p, hsa-miR-215-5p, hsa-miR-299-3p, hsa-miR-3139, hsa-miR-328-3p, hsa-miR-330-3p, hsa-miR-708-3p, hsa-miR-760
